phagocytosis (GO:0006909)
Caenorhabditis elegans, WormEnrichr library GO Biological Process GeneRIF Predicted zscore

Set type: genes predicted for the term from their co-expression with genes already linked to it

Genes (200):
pkc-1 bar-1 gei-1 acs-17 ZK470.2 tpa-1 rskn-2 fkh-9 egl-44 dkf-2 pat-12 M01H9.3 unk-1 F32B5.7 frm-3 nhr-173 inx-1 aex-3 pdfr-1 fmil-1 nhr-3 hlh-30 svh-5 lin-59 bam-2
klp-4 M02E1.1 unc-2 nssp-70 dyc-1 nhr-14 toe-4 pry-1 exc-7 cpna-1 R04E5.8 drh-2 C18B2.4 fbxa-24 egl-4 ZC190.4 plc-1 tom-1 unc-43 xbx-5 gpcp-1 unc-10 sbp-1 nfki-1 ampd-1
ipla-7 aat-5 nhr-5 daf-5 C07E3.3 maf-1 ckr-2 H10E21.5 unc-14 nhr-27 rbf-1 mgl-2 crim-1 akap-1 catp-7 rege-1 hif-1 pde-4 tps-1 atgp-1 unc-53 ist-1 mfsc-1 ifbp-1 mef-2
C44H9.5 soc-2 sma-10 zyx-1 camt-1 clp-4 lim-9 zfh-2 Y43E12A.2 clip-1 egl-10 lin-18 unc-103 frm-7 npr-28 R05G6.10 saeg-1 nkb-1 W06H8.6 mbl-1 tmem-184 ras-1 kcc-2 pqm-1 dmd-6
tax-6 K05F1.6 T01E8.1 gid-2 F46G10.2 ccch-1 hlh-11 trp-2 gpb-1 C24A8.6 syx-2 ncr-1 lec-3 madf-9 brp-1 pde-6 lgc-39 Y54G2A.26 unc-94 nhr-88 nrx-1 Y43F8C.3 F26F12.3 hda-4 cebp-1
nkb-3 nhx-4 unc-13 kin-29 ptl-1 egl-8 msi-1 ceh-14 C26D10.6 unc-73 T13H5.1 R11F4.1 sipa-1 abts-3 dgk-5 Y34B4A.4 cest-26 unc-49 scd-1 swt-1 T12A7.2 dyn-1 vhp-1 tub-2 K03A11.5
DH11.5 unc-51 unc-7 nhr-1 gcy-28 mnk-1 lfe-2 F21D12.3 zfp-1 unc-16 Y54G2A.11 ifo-1 pitp-1 aakg-4 kin-36 pde-3 F28C1.3 srr-4 lev-10 T19D12.2 jph-1 ncs-2 dlk-1 azin-1 T19D12.6
fbxl-1 spv-1 siah-1 lin-14 scpl-1 F32B5.6 sma-9 nhr-21 nhr-45 clh-1 mrp-1 dnbp-1 skn-1 unc-9 kin-2 C14A4.12 nep-11 ncx-2 sem-4 rgs-6 gbb-1 ceh-18 olrn-1 pes-4 C34F6.10
